# MP_ABNORMAL_INTESTINAL_MUCOSA_MORPHOLOGY

Organism: Mus musculus
Source: MSigDB 2026.2.Mm, Mammalian Phenotype Ontology

any structural anomaly of the mucous lining of the intestine; this consists of epithelium, lamina propria, and a layer of smooth muscle cells

Members (158):
Mex3a, Klf4, Tmem132a, Il25, Tlr4, Ptgs2, Foxp3, Fen1, Ten1, St6galnac1, Cybb, Cyrib, Ap1m2, Pot1b, Il10rb, Map1lc3b, Nuak2, Ctsd, Slc12a2, Gatm, Nlrp6, B4galt1, Stx2, Mcm2, Bcl2,
Fgf9, Fam3d, Nkx2-3, Cgn, Gcnt4, Gfus, Lpo, Nup35, Slc19a1, Pot1a, Nr5a2, Muc5ac, Cftr, Gnai2, Neurod1, Enpp7, Rag2, Ctnnb1, Ccng1, Fpr2, Tmpo, Elf3, Pglyrp4, Muc2, Ttll3,
Abcb1a, Nfil3, Pik3cd, Ednrb, Htr2a, Pdx1, Was, Gpx1, Gata6os, Gpa33, E2f4, Tff1, Mmp7, Fem1a, Il13, Il4ra, Ehf, Il17re, Apc, Cbfa2t2, Arhgap17, Pglyrp3, Misp, Sav1, Bdnf,
Guca2a, Myc, B3gnt6, Tert, Lep, Fzd5, Ltbp4, Sec23b, Mmp9, Klf5, Prkdc, Car9, Foxl1, Runx3, Il4, Map3k14, Rnase4, Vdr, Zranb1, Akr1b8, Cep135, Angptl4, Kras, Fads2, Thra,
Tff2, Trp53, Wipf1, Ephb2, Abcc4, Rc3h1, Tlr2, Nrip1, Ncf1, Yipf6, Lama5, Fut7, Pip, Hdac2, Pcsk1, Epcam, Pglyrp2, Il22, Sgo1, Atg16l1, Lypd8, Polg, Adamts18, Slc9a8, Il9,
Gimap5, Il2, Slc6a4, Fgf10, Usp22, Ptgs1, Tvp23b, Ppargc1a, Slc26a3, Lipa, Il10, Inpp5d, Spdef, Tcf7l2, Esr2, Igf2bp1, Folr1, Il5, Pglyrp1, Plg, Hprt1, Cldn15, Trp53inp1, Btnl2, Ndst4,
Tmem258, Pycard, Gcnt3, Muc13, Hr, Agr2, Btbd8, Nherf1

Exact source: MP:0000511
